Disease: Visual Agnosia
Species: Homo sapiens
Database: DisGeNET, all sources
UMLS: C0234502
Class: Sign or Symptom

Score 0.1 to 0.3 (7):
PSEN1 GRN MAPT CHMP2B TREM2 TMEM106B C9orf72

Score below 0.1, mostly text-mined (1):
LEP
